head and neck squamous cell carcinoma
Saccharomyces cerevisiae S288C, Alliance of Genome Resources disease annotations

A head and neck carcinoma that has material basis in squamous cells that line the moist, mucosal surfaces inside the head and neck.

Identifier: DOID:5520
Synonyms: carcinoma of the head and neck; HNSCC; SQUAMOUS CELL CARCINOMA, HEAD AND NECK, SOMATIC; squamous cell carcinoma of the head and neck; squamous cell carcinomas of head and neck; TNFRSF10B-related condition
Parent terms: is a head and neck carcinoma; is a squamous cell carcinoma
Child terms with annotated genes: tongue squamous cell carcinoma (3)
Evidence codes: IEA electronic annotation

Associated genes (6):
- SWT21 (Swt21p): marker via orthology, IEA based on WRAP53 (Hsa)
- CDC73 (Cdc73p): marker via orthology, IEA based on CDC73 (Hsa)
- PHO23 (Pho23p): implicated via orthology, IEA based on ING1 (Hsa)
- RAD4 (Rad4p): implicated via orthology, IEA based on XPC (Hsa)
- OGG1 (8-oxoguanine glycosylase OGG1): marker via orthology, IEA based on OGG1 (Hsa) | implicated via orthology, IEA based on OGG1 (Hsa)
- PDH1 (putative 2-methylcitrate dehydratase): marker via orthology, IEA based on ACOD1 (Hsa)

Further genes annotated to more specific terms (3):
- MUP1 (Mup1p)
- AAH1 (adenine deaminase)
- MPH1 (3'-5' DNA helicase)
